WikiPathway 2023 Human
Organism: Homo sapiens
Source: Enrichr
Each entry lists genes taking part in a curated pathway.

## Robo4 And VEGF Signaling Pathways Crosstalk WP3943
Genes: ROBO4, SRC, SLIT2, KDR, RAC1, VEGFA

## mRNA Protein And Metabolite Inducation Pathway By Cyclosporin A WP3953
Genes: SLC7A5, KEAP1, SLC3A2, SLC1A5, SLC7A11, ATF4, NFE2L2

## Mevalonate Pathway WP3963
Genes: FDPS, MVK, PMVK, HMGCS1, HMGCR, MVD, ACAT2

## SCFA And Skeletal Muscle Substrate Metabolism WP4030
Genes: FFAR3, SLC2A4, FFAR2, GCG, PPARD, PYY

## Somatroph Axis GH And Its Relationship To Dietary Restriction And Aging WP4186
Genes: AKT1, PTEN, SIRT1, MTOR, IGF1R, FOXO1

## Caloric Restriction And Aging WP4191
Genes: NAMPT, AKT1, IGF1, PPARGC1A, SIRT1, MTOR, PRKAB2, TP53

## Hormonal Control Of Pubertal Growth Spurt WP4194
Genes: SST, GHRH, IGF1, GH1, GNRH1

## Vitamin B6 Dependent And Responsive Disorders WP4228
Genes: ALDH7A1, PIGV, PDXK, ALPL, PNPO, PLPBP, ALPI

## Lamin A Processing Pathway WP4299
Genes: LMNA, ICMT, ZMPSTE24

## Mitochondrial Fatty Acid Synthesis Pathway WP4317
Genes: MECR, OXSM, HTD2, HSD17B12, MCAT, ACACA

## Vitamins A And D Action Mechanisms WP4342
Genes: RXRA, VDR, RARA

## Model For Regulation Of MSMP Expression In Cancer Cells And Its Proangiogenic Role In Ovarian Tumors WP4397
Genes: CCR2, CTCF, MSMP

## Tyrosine Metabolism And Related Disorders WP4506
Genes: GSTZ1, HGD, TAT, HPD, FAH

## Molybdenum Cofactor Moco Biosynthesis WP4507
Genes: MTARC2, AOX1, XDH, MOCS1, MOCS2, SUOX, GPHN

## Gamma Glutamyl Cycle For The Biosynthesis And Degradation Of Glutathione Including Diseases WP4518
Genes: GGCT, GCLC, GSS, DPEP1, GGT1, OPLAH

## Cerebral Organic Acidurias Including Diseases WP4519
Genes: ALDH7A1, MDH2, IDH2, ACY1, ADHFE1, L2HGDH, D2HGDH, GCDH

## Canonical NF kB Pathway WP4562
Genes: IKBKB, NFKBIA, RELA, CHUK, REL, IKBKG, NFKB1, NFKBIE

## Metabolism Of Alpha Linolenic Acid WP4586
Genes: ALOX5, ALOX15, ALOX12, FADS2, FADS1, PTGS2

## Amino Acid Metabolism Pathway Excerpt Histidine Catabolism Extension WP4661
Genes: GLUD1, HAL, AMDHD1, GPT2, UROC1, FTCD

## Serine Metabolism WP4688
Genes: SRR, PSAT1, SHMT2, SHMT1, PHGDH, TYMS, DHFR, PSPH

## Ketogenesis And Ketolysis WP4742
Genes: SLC16A1, OXCT1, BDH1, CPT2, SLC2A1, ACAT1, SLC25A20, UCP2

## MED And Pseudoachondroplasia Genes WP4789
Genes: COMP, COL9A2, COL9A1, MATN1, COL9A3, MATN3

## Cholesterol Biosynthesis With Skeletal Dysplasias WP4804
Genes: EBP, NSDHL, CYP51A1, SC5D, LBR, DHCR24, DHCR7

## Conversion Of Angiotensinogen To Angiotensin II WP4818
Genes: ACE, CMA1, CTSG, REN, CTSD

## Linoleic Acid Metabolism Affected By SARS CoV 2 WP4853
Genes: ACE2, ELOVL2, ELOVL5, ACOT2, FADS2, FADS1

## Hijack Of Ubiquitination By SARS CoV 2 WP4860
Genes: ZYG11B, CBFB, CUL2, ELOB, UBA3, ELOC, NAE1, RBX1

## Peroxiredoxin 2 Induced Ovarian Failure WP4873
Genes: MAPK10, PARP2, CYP11A1, PRDX2, HSD3B2, STAR, BAX, CASP3

## Activation Of NLRP3 Inflammasome By SARS CoV 2 WP4876
Genes: IL1B, PYCARD, RELA, NLRP3, TRAF3, CASP1, NFKB1

## SARS CoV 2 And ACE2 Receptor Molecular Mechanisms WP4883
Genes: ACE2, ACE, MAS1, TMPRSS2, AGTR1, REN, AGT

## LDLRAD4 And What We Know About It WP4904
Genes: SMAD2, ATG16L1, PMEPA1, NEDD4, LDLRAD4, TGFBR1, TGFBR2

## Cellular Proteostasis WP4918
Genes: VBP1, PFDN1, PFDN2, PFDN4, PFDN5, PFDN6

## Mitochondrial Complex II Assembly WP4920
Genes: SDHAF3, SDHAF4, SDHAF1, SDHAF2, SDHD, SDHB, SDHC, SDHA

## COVID 19 Thrombosis And Anticoagulation WP4927
Genes: FGB, FGG, F13A1, F13B, F2, PLG, FGA

## Fluoroacetic Acid Toxicity WP4966
Genes: ALDH3A2, ALDH2, ACO2, ACSS2, ALDH9A1, CS

## Pentose Phosphate Pathway In Senescent Cells WP5043
Genes: DERA, G6PD, RPIA, RPE, PGLS, TALDO1, PRPS1L1, TP53

## SARS CoV 2 Altering Angiogenesis Via NRP1 WP5065
Genes: ACE2, NRP1, FURIN, KDR, VEGFA

## Soluble ACE2 Mediated Cell Entry Of SARS CoV 2 WP5076
Genes: ACE2, ADAM17, AGTR1, AVPR1B

## Kinin Kallikrein Pathway WP5089
Genes: CPN1, BDKRB1, F12, SERPING1, BDKRB2, KLKB1, KNG1

## CCL18 Signaling Pathway WP5097
Genes: ZEB2, CDH2, MMP2, PTK2B, AK4, CCR8

## NIPBL Role In DNA Damage Cornelia De Lange Syndrome WP5119
Genes: MDC1, H2AX, RNF168, NIPBL, CBX3, ATM, RNF8, ATR

